# Klf6

Organism: Mus musculus
Source: miEAA, miRTarBase mature

microRNAs (2):
mmu-miR-24-3p mmu-miR-122-5p
